# protein K69-linked ufmylation

Organism: Homo sapiens
Source: Gene Ontology annotations
Aspect: biological process
Evidence codes: IDA direct assay

A protein ufmylation process in which a polymer of the ubiquitin-like protein UFM1 is formed by linkages between lysine residues at position 69 of the UFM1 monomers, is added to a protein.

Genes annotated directly (5):
- DDRGK1 (DDRGK domain containing 1): involved in, IDA PMID:25219498
- UBA5 (ubiquitin like modifier activating enzyme 5): involved in, IDA PMID:25219498
- UFL1 (UFM1 specific ligase 1): involved in, IDA PMID:25219498
- UFC1 (ubiquitin-fold modifier conjugating enzyme 1): involved in, IDA PMID:25219498
- UFM1 (ubiquitin fold modifier 1): involved in, IDA PMID:25219498

Identifier: GO:1990592
Parent terms: is a protein polyufmylation
